Curated Gene Ontology annotations of one organism
Evidence codes: EXP inferred from experiment; ISS sequence or structural similarity

phosphatidylcholine synthase activity (molecular function, GO:0050520)
- pcsA (Phosphatidylcholine synthase): enables, EXP PMID:20338739

plasma membrane (cellular component, GO:0005886)
- pcsA: located in, ISS

Organism: Legionella bozemanae
